Organism: Homo sapiens
Source: MSigDB 2026.2.Hs, GO biological process

Members (44):
- RPH3AL (rabphilin 3A like (without C2 domains))
- GATA1 (GATA binding protein 1)
- F2RL1 (F2R like trypsin receptor 1)
- LAMP1 (lysosome associated membrane protein 1)
- KLRC2 (killer cell lectin like receptor C2)
- RPH3A (rabphilin 3A)
- CACNA1B (calcium voltage-gated channel subunit alpha1 B)
- CD160 (CD160 molecule)
- NLGN1 (neuroligin 1)
- CD177 (CD177 molecule)
- SYT7 (synaptotagmin 7)
- TAC1 (tachykinin precursor 1)
- ITGAM (integrin subunit alpha M)
- RAB15 (RAB15, member RAS oncogene family)
- SNX4 (sorting nexin 4)
- KCNB1 (potassium voltage-gated channel subfamily B member 1)
- HLA-F (major histocompatibility complex, class I, F)
- PPP3CA (protein phosphatase 3 catalytic subunit alpha)
- SYT1 (synaptotagmin 1)
- SPHK2 (sphingosine kinase 2)
- RAB3D (RAB3D, member RAS oncogene family)
- UNC13D (unc-13 homolog D)
- DOC2B (double C2 domain beta)
- STXBP1 (syntaxin binding protein 1)
- PLA2G3 (phospholipase A2 group III)
- SYT10 (synaptotagmin 10)
- SYT4 (synaptotagmin 4)
- GAB2 (GRB2 associated binding protein 2)
- AP1G1 (adaptor related protein complex 1 subunit gamma 1)
- RAB3A (RAB3A, member RAS oncogene family)
- GATA2 (GATA binding protein 2)
- ITGB2 (integrin subunit beta 2)
- DOC2A (double C2 domain alpha)
- SLC4A8 (solute carrier family 4 member 8)
- HYAL3 (hyaluronidase 3)
- RAB27A (RAB27A, member RAS oncogene family)
- FGR (FGR proto-oncogene, Src family tyrosine kinase)
- ADORA3 (adenosine A3 receptor)
- STX1A (syntaxin 1A)
- SCAMP5 (secretory carrier membrane protein 5)
- VAMP7 (vesicle associated membrane protein 7)
- STX4 (syntaxin 4)
- ZP3 (zona pellucida glycoprotein 3)
- VAMP8 (vesicle associated membrane protein 8)

Set: GOBP_POSITIVE_REGULATION_OF_REGULATED_SECRETORY_PATHWAY
positive regulation of regulated secretory pathway
Exact source: GO:1903307
